Erythema
Homo sapiens, Harmonizome dataset CTD Gene-Disease Associations

Redness of the skin, caused by hyperemia of the capillaries in the lower layers of the skin. (Human Phenotype Ontology, HP_0010783)

Link: http://ctdbase.org/detail.go?type=disease&acc=MESH:D004890
Set type: disease
Association: gene-disease associations by manual literature curation
Measurement: association by literature curation

Genes (738):
XRCC1, ACSL4, COL2A1, C9, CXCL8, IL6, TNF, CASP3, CDKN1A, IL1B, BAX, BCL2, CCL2, RELA, PTGS2, NFKBIA, AKT1, TP53, CAT, SOD2, PARP1, MAPK3, VEGFA, JUN, ICAM1,
NFKB1, MAPK1, MYC, IL1A, H2AX, IFNG, CCND1, NOS2, FAS, BCL2L1, CASP8, HMOX1, ABCB1, FOS, IL10, CCNB1, VCAM1, TGFB1, ABCC2, CYP3A4, BIRC5, IL4, F3, ABCC1, DDIT3,
TFAP2A, SERPINE1, CDK2, HIF1A, CDKN1B, EDN1, CDK1, EGFR, CCNG1, EGR1, CASP9, GSTP1, CSF2, ATF3, PPARG, MAPK14, TYMS, MAPK8, TNFSF10, RB1, E2F1, MMP1, CCL3, PCNA, TIMP1,
PRC1, AIFM1, GADD45A, NR3C1, F2, MPO, SLC22A7, COL1A1, CXCR4, CCNE1, ERBB2, NOS3, CXCL1, BID, MGMT, CCNA2, CD44, IL2, FGF2, FASLG, TNFRSF10B, CEBPB, IGF1, DPYD, MDM2,
IGFBP3, HSPB1, SOD1, CTSL, NQO1, CTNNB1, IL1R1, MAPK9, EGF, PMP22, CDKN2A, GAPDH, TOP2A, G6PD, NFE2L2, RAD51, UNG, EPO, MCL1, KNG1, ALB, TYMP, CFLAR, UBE2C, ABCG2,
SRXN1, GSTM1, CYCS, EDNRB, CHEK2, EIF4EBP1, TAGLN, CALCA, NR2F1, GSR, STAT3, BMP4, S100A9, CHEK1, BTG2, CASP2, STAT1, CYP1A2, VIM, TNFAIP3, CD40, COL1A2, GPX2, NFIB, XIAP,
S100A4, CCL5, ABCC4, BIRC2, IRS1, RRM2, GSK3B, ANXA1, CCND3, BIRC3, CXCL2, COL3A1, SPP1, TGFB2, TNFRSF1A, BAK1, CASP7, FSHB, CCNE2, NUPR1, FN1, ABCC3, PRNP, SPARC, TLR4,
AGT, PMAIP1, TFDP1, CLU, BDNF, MARCKS, CREB1, PLA2G4A, MAP3K5, GPX1, PPARGC1A, S100A8, ALDH1A1, ITGB1, CP, ANXA2, PLK1, SLC22A5, GHR, CEBPA, MT1A, POR, CXCL10, KRT8, CDC6,
PTGS1, SDC1, INSIG1, SRC, CYP1A1, BRCA1, MMP9, PRL, ME1, DCT, NGF, MKI67, CDKN1C, FBN1, MAD2L1, AREG, MMP13, IFIT1, TK1, IL12B, IL5, PLAT, FANCD2, SP1, S100A10,
DHFR, EMP1, FYN, AKT2, TFRC, CDC25A, MMP3, ACHE, FAM171A1, COL4A1, APP, ODC1, DUSP1, STAR, GCLC, CASP6, CASP1, TIMP3, DFFA, IL13, CDK4, FASN, LEP, TAC1, ANGPT1,
BBC3, GSTA4, TGFA, STAT6, IL3, GAMT, TERT, FABP1, TLR2, BCL2L11, CDC25B, TFPI, MAP2K3, MTOR, COL6A1, CD274, GSTT1, RBM17, PCOLCE, NOX4, LPIN1, LGALS1, NAMPT, DUSP4, AURKA,
PCK1, IKBKB, GDF15, INSR, BAD, MMP2, LBP, CCND2, KPNA2, COL18A1, CYP2C9, FCGR2B, HRAS, FDFT1, COL4A2, STAT5B, CAV1, PTGDS, POMC, SQLE, CD14, ANXA4, IGF1R, IGFBP5, SPON1,
SHMT1, EDNRA, RPS6KB1, CYP1B1, KLK6, DNASE1, CDK6, VEGFC, EPOR, EIF4A1, CCL20, ERBB3, PRKCD, BNIP3, LPL, DKK1, PLAU, GATA3, ANKRD1, MDK, SAT1, STMN1, TNFRSF11B, APAF1, PTK2,
THBS1, ACTA2, MAP2K6, KRT18, ESR1, TMEM97, FBLN1, HSPD1, ABCA1, NPPB, HPRT1, RHOBTB3, NR1I3, SERPINB2, IER3, GSTM2, GCLM, CDKN3, CCN1, TNFRSF10A, TXNRD1, S100P, LCK, EPHX1, NR1I2,
HSPA5, TFPI2, DIABLO, MAP2K1, CKB, NTRK2, ENPP2, NPY, SLC2A4, GPX3, RELN, NR2F2, RFC3, HSPA8, FOXO1, IL2RA, G0S2, VDR, ATF2, ARHGEF3, CD36, FGF9, XRCC5, RBL1, COL6A3,
CYP11A1, SELE, PTEN, APOA1, ATF5, ITPR1, FTL, KCTD12, SGK1, NRP1, FABP7, APOE, HPGD, INS, XDH, EEF2, MYH6, VCAN, PHLDA1, INHBA, POU5F1, AQP1, PPP3CA, MCM7, TAP1,
ATM, NBL1, FKBP5, C3, KCNH2, SLC29A1, CTH, ARF1, FANCG, DHRS3, ISG15, SLC22A6, FGFR2, SOD3, ADIPOQ, DDIT4, UCP2, GATA4, TIMP2, ACE, SELL, COL8A1, RUNX3, CCNF, FOSL1,
RRM1, NEDD9, TJP1, HSP90AA1, CPT2, TUBB3, TH, ERBB4, CXCL12, CDH1, PPARD, ROBO3, CDA, CCNC, ARHGDIB, RGS1, CDCA7, ASS1, PRKCZ, SLC19A1, HBEGF, LHB, GFAP, SHMT2, BDKRB2,
UCP1, RXRG, ARL6IP5, TRIM2, ATP2A2, MME, PPARA, IGFBP4, COL12A1, TP53I3, BUB3, PENK, EIF4A2, SLCO2A1, BLM, MT2A, CPT1B, CKS2, BAMBI, GSTT2, IRF9, EPHX2, CCL4, APEX1, ADM,
CLDN1, IHH, MCM4, GUSB, BUB1, IFITM1, IFIT2, E2F2, CD38, UCHL1, FMOD, GAP43, ALDH3A1, PLK4, CYP3A5, BTG3, PMEL, DNMT1, TXNIP, TPI1, CCNB2, PAICS, BARD1, GUCY1B1, IL7,
VLDLR, RGS17, ADAMTS4, UGT1A1, CCN2, CCNG2, MT1E, KYNU, COL5A2, SCG2, IL18, EPAS1, GNAI2, PTPRC, CYP2B6, LHX2, PDE4B, ATR, SFTPB, TNFSF9, ENTPD3, HMGB2, CNR1, NCF1, TEK,
UROD, IL23A, TBX21, HTRA1, CNTN1, MVP, CD47, ITGA2, GPM6A, SERPINE2, ALAS2, ACTC1, SLC10A1, MYBL2, MAPK10, APOD, CCN4, ADAM19, CTSB, LCN2, SLC22A2, ATP7A, S100A11, LYN, GGT1,
SLC22A1, EIF2S1, ACADM, TPP2, RAB20, POLQ, HSPE1, ID2, MCM10, IKBKG, PHLDA3, PHLDA2, LIG1, CPT1A, UGT1A6, CEACAM1, DAB2, PLP1, MBP, RHOB, F2R, SLC2A3, FHL1, HNRNPAB, DUT,
ITGAV, ALCAM, WNT5A, SLC22A8, GNAS, HMGCS2, OAT, HSPA1A, CKM, AKAP12, RGS16, MEF2C, SCD, RBM34, MTHFD2, BSCL2, RRAS, NR0B2, PIR, KIF23, PDGFA, NCBP1, G6PC1, CGREF1, MYCN,
GBP2, PPP1CB, CES2, MSH6, SST, RGS4, GLRX, PIK3R1, LGALS3, ADCY7, PPAT, MYB, NFKB2, PRKDC, REN, PDGFRB, GAST, EIF2A, DDR1, IREB2, FNBP1, GART, RANBP1, PDGFB, ALOX5,
GAL, CD4, CAPRIN1, GARS1, MAPK13, GZMA, GDF10, RIPK2, CYP4F3, CSGALNACT1, LDHA, MAP2, CDC25C, CHRNA4, GLUL, RAD50, HERPUD1, CD83, PECAM1, ST3GAL1, PRKCB, PRSS12, MAP3K7, CDC20, IFI27,
MT1X, CD9, ABCB11, RARA, GJB2, PRKCA, ALDOC, CD68, MT-CO2, HAO2, ARNT, CYBA, RAC1, GPNMB, GSTA3, EYA2, CHUK, PTK2B, KIF22, AKR1A1, PPP1R1B, IL17A, FTH1, EMP3, AZIN1,
CHI3L1, RBPMS, SRGN, KRT7, GLDC, LAMB1, PRDX1, SLC2A1, SLCO4C1, KEAP1, MAP2K2, CABYR, GH1, ACSL1, EIF4G1, GRN, NUSAP1, CDH13, F8, GNG4, HDAC9, LAMC1, BGN, MT3, PSAT1,
GFRA1, ATP6V1A, RAMP1, SLC7A5, HSD17B4, BRCA2, LY6E, DPP4, MGST1, SULT1A1, CSTF2, LAMA3, CYP2C19, RRM2B, PPP1R15A, FABP5, DNAJA1, BUB1B, IL1RN, ANGPT2, RYR2, CD24, FADD, OLFML3, SORT1,
METRN, ARPP21, CAPN6, DHCR24, KIF20A, NPPA, TUBA4A, SOX17, MAOA, PTGIS, PLSCR1, CXCL5, TNC
